LINC02041 (long independently transcribed non-coding RNA 2041)
Homo sapiens, LncTarD

Positively regulated targets (4):
- ATOH1 (atonal bHLH transcription factor 1): Pancreatic cancer, cell proliferation(+);cancer progression(+);apoptosis process(-);chemoresistance(-); PMID 30802827
- HES1 (hes family bHLH transcription factor 1): Pancreatic cancer, cell proliferation(+);cancer progression(+);apoptosis process(-);chemoresistance(-); PMID 30802827
- HES5 (hes family bHLH transcription factor 5): Pancreatic cancer, cell proliferation(+);cancer progression(+);apoptosis process(-);chemoresistance(-); PMID 30802827
- Jagged-1: Pancreatic cancer, cell proliferation(+);cancer progression(+);apoptosis process(-);chemoresistance(-); PMID 30802827
